Organism: Xenopus laevis
Source: Alliance of Genome Resources disease annotations
Evidence codes: IEA electronic annotation

Associated genes (1):
- myo3a.L (myosin IIIA L homeolog): implicated via orthology, IEA based on MYO3A (Hsa)

Disease: autosomal dominant nonsyndromic deafness 90
An autosomal dominant nonsyndromic deafness that has material basis in heterozygous mutation in the MYO3A gene on chromosome 10p12.
Identifier: DOID:0070607
Synonyms: Deafness, autosomal dominant 90; DFNA90; HEARING LOSS, AUTOSOMAL DOMINANT 90
Parent terms: is a autosomal dominant nonsyndromic deafness
